Disease: Glioblastoma, IDH-Mutant
Species: Homo sapiens
Database: DisGeNET, all sources
UMLS: C1519214
Class: Neoplastic Process

Score 0.1 to 0.3 (2):
IDH1, IDH2

Score below 0.1, mostly text-mined (12):
- TP53 (tumor protein p53)
- CDKN2A (cyclin dependent kinase inhibitor 2A)
- MGMT (O-6-methylguanine-DNA methyltransferase)
- PTEN (phosphatase and tensin homolog)
- EGFR (epidermal growth factor receptor)
- IDO1 (indoleamine 2,3-dioxygenase 1)
- MET (MET proto-oncogene, receptor tyrosine kinase)
- RRAS (RAS related)
- TIMP3 (TIMP metallopeptidase inhibitor 3)
- HRK (harakiri, BCL2 interacting protein)
- MIR155 (microRNA 155)
- H3P10 (H3 histone pseudogene 10)
